# End Stage Liver Disease

Organism: Rattus norvegicus
Source: Rat Genome Database disease ontology annotations
Evidence codes: IEP expression pattern; IMP mutant phenotype; ISO sequence orthology

Final stage of a liver disease when the liver failure is irreversible and LIVER TRANSPLANTATION is needed.

Genes annotated directly (9):
- Abcb4 (ATP binding cassette subfamily B member 4): ISO from CTD PMID:22022477
- Ifnl3 (interferon, lambda 3): treatment, ISO PMID:25130512
- Lep (leptin): IEP PMID:9640405
- Maoa (monoamine oxidase A): ISO from CTD PMID:15025246
- Nos1 (nitric oxide synthase 1): ISO from CTD PMID:15025246
- RT1-Bb (RT1 class II, locus Bb): susceptibility, ISO PMID:11302974
- RT1-Db1 (RT1 class II, locus Db1): susceptibility, ISO PMID:11302974
- Tnfrsf1a (TNF receptor superfamily member 1A): treatment, IMP PMID:23874752
- Tspo (translocator protein): ISO from CTD PMID:15025246

Identifier: DOID:9007996
Synonyms: Chronic Liver Failure; Chronic Liver Failures
Parent terms: is a Liver Failure
